muscle cell of lateral transverse muscle 4
Drosophila melanogaster, FlyBase phenotype annotations (phenotypic class, or the anatomical structure affected)

Any muscle cell (FBbt:00005074) that is part of some lateral transverse muscle 4 (FBbt:00059146).

Identifier: FBbt:00110271
Synonyms: LT4 muscle cell
Parent terms: is a lateral transverse muscle cell; part of lateral transverse muscle 4
Child terms with annotated genes: muscle cell of mesothoracic lateral transverse muscle 4 (1); muscle cell of metathoracic lateral transverse muscle 4 (1); muscle cell of A1-7 lateral transverse muscle 4 (4)

Genes whose perturbation gives this phenotype (2):
- hoip (hoi-polloi): hoip<1> (embryonic stage) PMID:26293307
- mid (midline): mid<1> PMID:25614583

Further genes annotated to more specific terms (4):
numb, cdm, Dr, Poxm
